Gene set: G protein-coupled receptor activity
Species: Homo sapiens
Database: Harmonizome dataset GO Molecular Function Annotations 2023
Description: Combining with an extracellular signal and transmitting the signal across the membrane by activating an associated G-protein; promotes the exchange of GDP for GTP on the alpha subunit of a heterotrimeric G-protein complex. (Gene Ontology, GO_0004930)
Link: http://amigo.geneontology.org/amigo/term/GO:0004930
Set type: molecular function
Association: gene-molecular function associations from curated gene annotations
Measurement: association by literature curation

Genes (251):
ACKR2 ADCYAP1R1 ADGRA1 ADGRB1 ADGRB2 ADGRB3 ADGRD1 ADGRD2 ADGRE1 ADGRE2 ADGRE3 ADGRE4P ADGRE5 ADGRF1 ADGRF2P ADGRF3 ADGRF4 ADGRF5 ADGRG1 ADGRG2 ADGRG3 ADGRG4 ADGRG5 ADGRG6 ADGRG7
ADGRL1 ADGRL2 ADGRL3 ADGRL4 ADGRV1 ADORA1 ADORA2A ADORA2B ADORA3 AKR1B1 APLNR C3AR1 C5AR1 C5AR2 CALCRL CASR CCR7 CELSR2 CMKLR1 CMKLR2 CNR1 CNR2 CRHR1 CRHR2 CX3CR1
CXCR1 CXCR2 CXCR4 CXCR5 CXCR6 CYSLTR1 CYSLTR2 DHX8 DRD1 DRD2 DRD3 DRD5 ELOVL4 F2R F2RL1 F2RL2 F2RL3 FFAR1 FFAR2 FFAR3 FFAR4 FPR1 FPR2 GABBR1 GABBR2
GALR1 GHRHR GHSR GIPR GLP2R GNAT2 GNRHR GNRHR2 GPBAR1 GPER1 GPR101 GPR135 GPR141 GPR143 GPR149 GPR15 GPR150 GPR151 GPR152 GPR156 GPR157 GPR161 GPR17 GPR171 GPR173
GPR174 GPR176 GPR18 GPR183 GPR19 GPR20 GPR22 GPR26 GPR27 GPR31 GPR32 GPR33 GPR34 GPR35 GPR37 GPR37L1 GPR39 GPR4 GPR45 GPR50 GPR52 GPR55 GPR6 GPR61 GPR62
GPR63 GPR65 GPR75 GPR78 GPR83 GPR85 GPR87 GPR88 GPRC6A GRM1 GRM2 GRM3 GRM4 GRM5 GRM6 GRM8 GRPR HCAR1 HCAR2 HCAR3 HCRTR1 HTR1E KISS1R LANCL1 LGR4
LGR5 LGR6 LHCGR LOC101060233 LPAR1 LPAR2 LPAR3 LTB4R LTB4R2 MAS1 MAS1L MC1R MCHR1 MCHR2 MLNR MRGPRD MRGPRE MRGPRF MRGPRG MRGPRX1 MRGPRX2 MRGPRX3 MRGPRX4 MTNR1A MTNR1B
NMUR1 NMUR2 NPBWR1 NPBWR2 NPFFR1 NPFFR2 NPR1 NPR3 NPY NPY4R NTSR1 NTSR2 OPN1LW OPN1MW OPN1MW2 OPN1SW OPN3 OPN4 OPN5 OPRD1 OPRK1 OPRL1 OPRM1 OXER1 P2RY1
P2RY10 P2RY12 P2RY13 P2RY14 P2RY6 P2RY8 PAX8 PDGFRB PDGFRL PGR PRLHR PROKR1 PROKR2 PTAFR PTGDR2 PTH1R PTH2R QRFPR RGR RHO RORB RRH RXFP1 RXFP3 RXFP4
S1PR1 S1PR2 S1PR3 S1PR4 SCTR SLC39A9 SSTR3 TAAR1 TAAR2 TAAR3P TAAR5 TAAR6 TAAR8 TAAR9 TAPT1 TAS1R1 TAS1R2 TAS1R3 TAS2R60 TM2D1 TPRA1 TRHR TSHR UTS2R VIPR1
VIPR2
